Organism: Homo sapiens
Source: MSigDB 2026.2.Hs, GO cellular component

Members (5):
BECN1 BECN2 PIK3C3 PIK3R4 UVRAG

Gene set: GOCC_PHOSPHATIDYLINOSITOL_3_KINASE_COMPLEX_CLASS_III_TYPE_II
phosphatidylinositol 3-kinase complex, class III, type II
Exact source: GO:0034272
